# PMC9538974-JCB 202111137 TableS3.xlsx-AD16 EX527 Up Genes GO BP-Unnamed 38

Organism: Homo sapiens
Source: Enrichr library Rummagene signatures
Set type: gene sets mined from supplementary tables of open-access papers
Resource: https://rummagene.com/

Labelled up (16):
ABHD2, ATP1A1, BMP6, BMPR1A, CA2, GSK3B, INHBB, MINK1, MTOR, MYO5A, NEDD4, PKD2, SDCBP, SREBF1, TRIB3, TSC2

Study: PMC9538974
